# Ilaprazole

Organism: Homo sapiens
Source: DSigDB
Evidence: text mining of abstracts

Genes named with it (2):
- ATP4A (ATPase H+/K+ transporting subunit alpha): PMID 22820908, 25041486, 20679904, 22070512, 20352613, 22022918
- CYP2C8 (cytochrome P450 family 2 subfamily C member 8): PMID 22257480, 22070512, 21593280, 23802731, 22022918, 22022918
